MLX (MAX dimerization protein MLX)
Homo sapiens, ChEA3 tissue library, endocrine glands

Content: genes co-expressed with the factor in samples of this tissue

Co-expressed genes (300):
PMS2P10, GTF2IRD1P1, PSMA2, AK6, SH3BGRL, RP11-144O23.22, RGS19, MCEE, KB-1396H2.2, VDAC3, ISCA2, KRT16P1, NIPSNAP3A, ADAT2, RAB1A, RAC2, RABIF, OR6C72P, SS18L2, ATIC, PSMA5, SLC66A3, RP11-4M23.4, BRCC3, PDCD2,
AKR1B1P6, TRPM1, RP11-281O15.7, ZFRP1, PSMA4, MTX2, ERP44, H2BW2, RPL4P4, NRBF2, PSPHP1, RP11-90H3.1, FIG4, PREB, UBL4A, TMEM254, TCEAL8, BID, RPL23AP4, TMEM50A, XXYLT1, VPS45, PRR23B, FZD9, YWHAQ,
YPEL5P2, KRCC1, FOLH1B, TPM3P2, GOT2P2, NBPF7P, CICP23, CTC-360J11.4, TBC1D21, SERPINB6, PDCD6IPP1, SCAMP2, ACTL6A, AC006509.4, PSMD4, GOLGA8EP, RP11-632K20.6, ALG3, OR2J4P, DNAJA1P3, CICP11, SRP9, SLC22A14, SRY, ODF4,
RPS16P9, KRT8P40, ADORA2BP1, AC026150.6, PRELID3BP10, CICP8, RP11-126O22.11, SP9, OR7E105P, HAPLN4, RWDD4, TRIM43, FCGR3B, CIMAP1D, AC069282.6, SPACA1, OR4A16, CALHM3, NPAP1P6, UBE2E2, EBAG9, TTC39DP, SLC6A19, MTND1P20, RFPL4AP1,
RP11-347C12.12, GAGE12C, GAGE12D, KRT18P39, THUMPD1P1, HMX2, SMPD4P2, CHRNA2, DNM1P49, RP11-1060J15.5, IL13, SSU72L5, KRTAP10-7, RPP40, SSU72P6, TRBV7-9, RP11-219G17.6, HSD17B7P2, TPT1P11, UROS, MYBPHL, GOLGA8DP, OR11K2P, CTD-3148I10.9, RP11-163O19.11,
HSD17B10, KRT17P1, CEACAM18, AC010522.1, UCMA, CSTB, FO538757.2, KRT74, RP11-356C4.6, FGFBP3, THOC7, UNC93B2, RP1-232L24.4, DERL2, RP11-89B16.2, ACOT8, ACP1, RP11-716A19.3, PRR30, SSU72L4, AK4P5, HTR4, GNAQP1, MYD88, AIFM1P1,
OR2M5, NMI, PURG, POLG2, OR2M7, ANKRD53, HSD17B8, BCRP6, MESP1, SUMO1, SLC35B3, CICP22, ABCD1P2, PIGC, PTMAP3, POM121L12, RP11-333A23.2, RP11-564C4.4, CFAP77, KARS1P1, AC011406.2, RP11-216N14.5, KIR2DS4, MPC1, BRK1,
CTB-96E2.2, CMAS, FAM90A17, MRPS27, TMPRSS11BNL, PGAM4P2, TMEM256P1, RP11-345P4.11, VSTM2B, SMIM20, RP11-178H8.3, TRIM21, TAF7, CCDC87, SPATA31E1, RP11-536P16.4, TTTY25P, RP11-1378G18.1, AC009237.10, MRPL45, ABC14-864958H18.2, KIR3DP1, RP11-333A23.1, LSM10, LDHB,
SUSD3, PLPPR5, KIR3DL1, PYDC1, EDAR, HOXD8, RPS18P9, TSN, CTD-3236F5.1, AC092159.1, IMPDH1P11, DARS1, CAPN14, MRPL20, PSMB10, RP1-102E24.9, TECRP2, TSBP1, RP11-433P17.1, CTD-3187F8.12, STARD3NL, TLCD1, PDCL3, RTCA, FECHP1,
WFIKKN1, AP000350.8, PROX2, RP11-214N16.2, NCBP2, RP11-344L13.1, CYP2A7P1, ZSCAN1, RP11-234B24.6, POFUT3, RP13-104F24.3, TMX2, SLC25A14, CCDC144CP, CD300A, USP17L22, B3GAT3, PSMC1, ZNF671, ZNF511, MRPL11, STAMBP, RFX8, REXO1L6P, HMGN2P30,
MTCO1P15, SLC32A1, GIN1, CTC-523E23.10, EOMES, POTED, RP11-414H17.2, RP11-536P16.8, TM9SF4, PRAMEF6, PSMA6, CT45A1, CYP2C59P, UCP2, KRTAP10-3, RNF151, PDLIM1P3, OPRL1, DPH5, PSMB1, SPACA3, TMSB4XP2, LST1, DNAJC15, RHEBP2,
ARPC3, PCGF6, KISS1R, CFAP68, CRYBB1, RPL7P25, NUDT19P5, TYW3, DCLRE1CP1, RPH3AL, UROC1, GRIA1, RP3-476K8.4, RSPH14, RP11-708L7.9, RPS4XP19, HSPA8P8, TAF7L, RP11-640N20.8, HPRT1, DPH2, SUMO1P3, RP13-1056D16.2, ASL, H2BC19P
